Organism: Homo sapiens
Source: Harmonizome dataset Pathway Commons Protein-Protein Interactions
Set type: interacting protein
Association: protein-protein associations from low-throughput or high-throughput protein-protein interaction data
Measurement: association by data aggregation

Genes (890):
ABCF1, ABCF3, ACAD11, ACIN1, ACTB, ACTL6A, ACTN1, ACTN3, ACTR1A, ACTR2, ACTR3, ACTR5, ACTR6, ACTR8, ADNP, AFG2A, AFG2B, AHNAK, AKAP8, AKAP9, ANAPC1, ANAPC2, ANAPC5, ANAPC7, ANKFY1,
ANLN, ANXA11, ANXA7, AP1B1, AP2A1, AP3B1, APBB1IP, API5, AQR, ARAP1, ARCN1, ARF4, ARF5, ARFGEF2, ARFIP1, ARGLU1, ARHGEF1, ARHGEF2, ARID1A, ARPC2, ASB2, ATG2A, ATM, ATR, ATRX,
AURKA, AURKB, BABAM1, BAZ1A, BCAS2, BCL7C, BCLAF1, BICD1, BID, BLM, BRD2, BRD4, BRD7, BRIX1, BTAF1, BUB1, BUB1B, BUB3, BZW1, BZW2, CAND1, CAPG, CAPZA1, CARD10, CASTOR3P,
CCAR1, CCDC106, CCNB1, CCNT1, CCT2, CCT3, CCT4, CCT5, CCT6A, CCT7, CCT8, CDC16, CDC20, CDC23, CDC27, CDC5L, CDC73, CDK1, CDK12, CDK3, CDK9, CDKN2AIP, CGN, CHD1L, CHD3,
CHD4, CHD7, CHD8, CHEK1, CHERP, CHM, CKAP5, CLASP1, CLASP2, CLCF1, CLINT1, CLP1, CNN1, CNOT1, CNOT10, CNOT12, CNOT3, COPA, COPB1, COPB2, COPG1, COPG2, COPS3, COPS5, COPS6,
CPNE3, CPSF1, CPSF2, CPSF3, CPSF4, CPSF6, CPSF7, CPT1A, CSE1L, CSK, CSTF3, CTNNA1, CTNNB1, CTNND1, CTTN, CUL1, CWC15, CWC27, DCTN1, DCTN2, DDB1, DDX1, DDX17, DDX19A, DDX19B,
DDX21, DDX23, DDX39A, DDX39B, DDX3X, DDX41, DDX42, DDX46, DDX47, DDX5, DDX50, DDX6, DEPDC7, DHX15, DHX8, DHX9, DIAPH1, DIAPH3, DIDO1, DLGAP4, DMAP1, DNAJA1, DNAJC13, DNM1L, DNM2,
DNTTIP1, DOCK1, DOCK2, DOCK5, DOCK8, DPF2, DRG1, DSP, DTYMK, DYNC1H1, DYNC1LI1, DYNC1LI2, E2F3, EAF1, EBNA1BP2, ECT2, EDC4, EEF1A1, EEF1A2, EEFSEC, EFTUD2, EHD1, EHD4, EHMT1, EIF2B4,
EIF2D, EIF2S1, EIF2S2, EIF2S3, EIF3B, EIF3E, EIF3G, EIF3H, EIF3I, EIF3L, EIF4A1, EIF4A2, EIF4A3, EIF4G2, EIF5B, ELAVL1, ELF2, ELP1, ENAH, EP400, EPB41L3, EPB41L5, EPC1, EPC2, EPPK1,
EPS8L2, ERAL1, ERCC1, ERCC6L, ERVK-19, ESR1, ESR2, ETF1, ETV6, EWSR1, EXOC1, EXOC2, EXOC3, EXOC4, EXOC5, EXOC7, EXOSC10, EXOSC6, FAF1, FAM120A, FANCD2, FANCI, FASN, FEN1, FERMT1,
FHOD1, FIP1L1, FLG, FLNB, FLNC, FMR1, FTSJ3, FUBP1, FUS, FYTTD1, G3BP2, GAPDH, GATAD2A, GATAD2B, GCN1, GEMIN4, GEMIN6, GFAP, GIGYF1, GMPS, GNA14, GNAS, GNB3, GNL2, GNL3,
GOLGA3, GOLGA4, GOLGB1, GPS2, GSDME, GSN, GSPT1, GTF2I, GTF3C1, GTF3C2, GTF3C3, GTF3C4, GTF3C5, GTPBP1, GTPBP4, GULP1, H1-2, H2AC1, H2AC12, H2AC13, H2AC14, H2AC19, H2AC20, H2AC21, H2AC25,
H2AC4, H2AC6, H2AC7, H4C6, HAUS7, HBS1L, HCFC1, HCFC2, HDAC1, HDAC2, HDLBP, HEATR4, HELLS, HIC2, HIP1R, HIRA, HLTF, HNF4A, HNRNPA0, HNRNPA1, HNRNPA2B1, HNRNPA3, HNRNPAB, HNRNPC, HNRNPD,
HNRNPF, HNRNPH1, HNRNPK, HNRNPM, HNRNPR, HNRNPU, HP1BP3, HR, HSP90AA1, HSP90AB1, HSP90B1, HSPA12A, HSPA1B, HSPA1L, HSPA5, HSPA6, HSPA8, HSPB1, HSPD1, HTATSF1, HUWE1, IK, ILF2, ILF3, ILK,
ING1, ING3, INO80, INO80B, INO80C, INO80E, INTS1, INTS12, INTS13, INTS3, INTS6, INTS8, IPO5, IPO7, IPO9, IQGAP1, ITPK1, KANSL1, KAT5, KATNAL2, KDM1A, KHDRBS1, KIF11, KIF21A, KIF27,
KIF2C, KIF4A, KIFBP, KMT2D, KNL1, KPNA1, KPNA2, KPNB1, KRI1, KTI12, LAD1, LARP1, LAS1L, LDLRAP1, LENG9, LIMS1, LMNA, LMO7, LONP1, LRRC1, LRRC40, LRRC47, LRRC59, LRWD1, LUC7L2,
LYAR, MACF1, MAD1L1, MAGED2, MAGEE2, MAP2K2, MAP2K3, MAP2K4, MAP2K7, MAP7, MARK2, MATR3, MAX, MBD3, MDN1, MEAF6, MED1, MED12, MED12L, MED13, MED14, MED16, MED17, MED23, MED24,
MED27, MED4, MELK, METTL13, MIDEAS, MLH1, MLKL, MORF4L1, MORF4L2, MPP2, MRE11, MRGBP, MRPL44, MRPL45, MRPS15, MRPS2, MRPS21, MRPS22, MRPS27, MRPS31, MRPS5, MRPS9, MSH2, MSH6, MTA2,
MTA3, MTREX, MVP, MYBBP1A, MYC, MYH9, MYL6, MYLK2, MYO15B, MYO1C, MYO3B, NACC1, NAT10, NBN, NBPF8, NCAPD2, NCAPG, NCAPH, NCBP1, NCOA3, NCOR1, NCOR2, NDC80, NELFB, NELFCD,
NF1, NFIC, NFKB2, NFRKB, NIBAN2, NIPBL, NOLC1, NONO, NOP56, NPM1, NR2C2, NR2F2, NR2F6, NRG1, NRIP1, NSF, NSUN5, NUCLEOLIN, NUDC, NUDT21, NUF2, NUP107, NUP153, NUP155, NUP205,
NUP37, NUP93, OLA1, ORC2, ORC3, OXSR1, PABPC1, PABPC1L, PABPC3, PABPC5, PABPN1, PAK1, PAK4, PARP1, PARP4, PARVA, PARVB, PAXIP1, PBRM1, PCBP1, PCBP2, PCF11, PCNT, PDCD6IP, PDLIM7,
PELO, PELP1, PES1, PFKM, PFKP, PHGDH, PICALM, PIK3R4, PKN2, PKP3, PLEC, PLK1, PLRG1, PLSCR4, PNN, POGZ, POLD1, POLE, POLR1C, POLR2A, POLR2E, POLR3D, POLR3E, PPARG, PPFIA1,
PPM1D, PPP1CA, PPP2R1A, PPP2R1B, PRCC, PRDX3, PRDX4, PREPL, PRKAG1, PRKDC, PRKRA, PROSER2, PRP4K, PRPF19, PRPF3, PRPF31, PRPF40A, PRPF6, PRPF8, PRPH, PRRC2C, PSMC1, PSMC2, PSMC3, PSMC4,
PSMC5, PSMC6, PSMD1, PSMD11, PSMD12, PSMD13, PSMD2, PSMD3, PSTPIP2, PTBP1, PTBP2, PTBP3, PTCD3, PUF60, PUM1, PUM2, PURA, PWP1, RACGAP1, RACK1, RAD18, RAD21, RAD50, RAE1, RALY,
RANBP2, RANGAP1, RAVER1, RBBP4, RBBP5, RBBP7, RBM10, RBM14, RBM15, RBM17, RBM25, RBM39, RBM4, RBM43, RBM45, RBM47, RBM7, RBMX, RBMXL2, RCOR1, RFC2, RFC3, RFC4, RFC5, RFX1,
RFX5, RIF1, RING1, RIOK1, RMDN3, RNF130, RNF17, RNF2, RNF32-DT, ROCK2, RPF2, RPL12, RPL13, RPL13AP3, RPL17, RPL18A, RPL19, RPL22, RPL23, RPL23A, RPL24, RPL29, RPL3, RPL31, RPL32,
RPL36, RPL36AL, RPL3L, RPL4, RPL7, RPL7A, RPL8, RPLP0, RPS11, RPS13, RPS14, RPS16, RPS18, RPS19, RPS24, RPS25, RPS26, RPS27L, RPS3, RPS4X, RPS4Y1, RPS6, RPS6KA4, RPS6KB2, RPS7,
RPS9, RRBP1, RRP12, RSL1D1, RTCB, RUVBL1, RUVBL2, RXRA, RXRB, SART1, SCAF8, SCN1A, SCRIB, SCYL2, SEC23A, SEC23B, SEC24C, SEC31B, SEH1L, SENP3, SEPTIN7, SEPTIN9, SERBP1, SETX, SF3A1,
SF3A2, SF3A3, SF3B1, SF3B2, SF3B3, SF3B4, SFI1, SFPQ, SHC1, SHOC2, SHROOM3, SIN3A, SIPA1L2, SLC7A6, SMARCA2, SMARCA5, SMARCAD1, SMARCB1, SMARCC1, SMARCC2, SMARCD1, SMARCE1, SMC1A, SMC2, SMC3,
SMC4, SMCHD1, SMN2, SMTN, SNAPC4, SND1, SNRNP200, SNRNP40, SNRNP70, SNRPA, SNRPA1, SNRPB2, SNRPD1, SNRPD3, SNRPE, SNUPN, SNW1, SNX12, SNX2, SOX2, SPEN, SPRR1B, SPTAN1, SPTBN1, SQSTM1,
SRCAP, SREK1, SRP19, SRP54, SRP68, SRP72, SRRM1, SRRM2, SRSF1, SRSF11, SRSF2, SRSF3, SRSF4, SRSF5, SRSF6, SRSF7, SSR1, SSUH2, STAB1, STAG1, STAG2, STAT3, STK24, SUGT1, SUMO1,
SUMO2, SUPT16H, SUPV3L1, SYMPK, SYNCRIP, SYNGAP1, TAF12, TAF15, TAF5L, TAF9, TANC2, TAOK1, TARDBP, TBL1XR1, TCF3, TCOF1, TCP1, TEX10, TFPT, THAP1, THOC1, THOC2, THOC6, THRAP3, THRB,
TIAL1, TLN1, TLN2, TMOD3, TMPO, TNFAIP2, TNPO1, TOGARAM1, TOX4, TP53, TP63, TP73, TPR, TPX2, TRAP1, TRIM21, TRIM24, TRIM28, TRIP12, TRIP13, TRMT1L, TRRAP, TRUB1, TSG101, TTK,
TUBA1C, TUBA3E, TUBA4A, TUBB, TUBB1, TUBB3, TUBB4B, TUBG1, TUBGCP2, TUBGCP3, TUBGCP4, TUFM, TWF1, U2AF1, U2AF2, U2SURP, UBA5, UBC, UBE2M, UBE2N, UBE2Q1, UBE2S, UBL4A, UBN1, UCHL5,
UMPS, UNC45A, UPF1, UPF2, USO1, USP10, USP24, USP39, USP48, VASP, VIM, VPS33A, VPS33B, VPS36, VPS51, VPS72, VRK1, WAPL, WDR18, WDR33, WDR5, WDR62, WEE1, WIZ, WRNIP1,
XPO5, XPO6, XRCC6, XRN2, YBX3, YEATS4, YLPM1, YTHDC2, YWHAE, YY1, ZBTB7C, ZC3HC1, ZNF326, ZNF638, ZNHIT1

Gene set: BRD8
bromodomain containing 8. The protein encoded by this gene interacts with thyroid hormone receptor in a ligand-dependent manner and enhances thyroid hormone-dependent activation from thyroid response elements. This protein contains a bromodomain and is thought to be a nuclear receptor coactivator. Multiple alternatively spliced transcript variants that encode distinct isoforms have been identified. [provided by RefSeq, Jul 2014] (NCBI Entrez Gene Database, 10902)
Link: http://www.ncbi.nlm.nih.gov/gene/10902
